# Liver-L2-CD4 T

Organism: Homo sapiens
Source: Enrichr library Azimuth 2023
Set type: marker genes of a cell type
Resource: https://azimuth.hubmapconsortium.org/

Genes (9):
- CD2 (CD2 molecule)
- CD3D (CD3 delta subunit of T-cell receptor complex)
- CD3E (CD3 epsilon subunit of T-cell receptor complex)
- CD69 (CD69 molecule)
- GZMK (granzyme K)
- IL32 (interleukin 32)
- KLRB1 (killer cell lectin like receptor B1)
- LTB (lymphotoxin beta)
- SPOCK2 (SPARC (osteonectin), cwcv and kazal like domains proteoglycan 2)
